nodal signaling pathway
Bos taurus, Gene Ontology annotations

The series of molecular signals initiated by nodal protein binding to an activin receptor on the surface of a target cell, and ending with the regulation of a downstream cellular process, e.g. transcription.

Identifier: GO:0038092
Synonyms: nodal signaling; nodal signalling pathway
Parent terms: is a activin receptor signaling pathway
Aspect: biological process
Evidence codes: IBA biological aspect of ancestor; IEA electronic annotation

Genes annotated directly (2):
- A0A3Q1ME67: involved in, IBA
- NODAL (nodal growth differentiation factor): involved in, IBA; IEA

Genes annotated directly: involved in, IEA (6):
ACVR1B ACVR1C CITED2 CRIPTO SMAD2 SMAD3
